GO term: cellular response to phorbol 13-acetate 12-myristate
Species: Canis lupus familiaris
Database: Gene Ontology annotations
Description: Any process that results in a change in state or activity of a cell (in terms of movement, secretion, enzyme production, gene expression, etc.) as a result of a phorbol 13-acetate 12-myristate stimulus.
Identifier: GO:1904628
Synonyms: cellular response to phorbol 12-tetradecanoate 13-acetate; cellular response to response to PMA; cellular response to tetradecanoylphorbol acetate; cellular response to TPA
Parent terms: is a cellular response to lipid; is a cellular response to alcohol; is a cellular response to ketone; is a response to phorbol 13-acetate 12-myristate
Aspect: biological process
Evidence codes: IEA electronic annotation

Genes annotated directly (2):
- SPHK2 (sphingosine kinase 2): involved in, IEA
- ADAM15 (ADAM metallopeptidase domain 15): involved in, IEA
